# misfolded protein binding (GO:0051787)

Organism: Mus musculus
Source: miEAA, GO Annotations indirect mature

microRNAs (21):
- mmu-miR-362-5p
- mmu-miR-214-3p
- mmu-miR-758-3p
- mmu-miR-185-5p
- mmu-miR-223-3p
- mmu-miR-882
- mmu-miR-761
- mmu-miR-741-3p
- mmu-miR-301b-3p
- mmu-miR-181b-5p
- mmu-miR-34b-5p
- mmu-miR-340-5p
- mmu-miR-30e-5p
- mmu-miR-17-5p
- mmu-miR-124-3p
- mmu-miR-181a-5p
- mmu-miR-324-3p
- mmu-miR-15a-5p
- mmu-miR-3473a
- mmu-miR-149-5p
- mmu-miR-7b-5p
